Crtc3 (CREB regulated transcription coactivator 3)
Mus musculus, TransmiR v3, ChIP-seq

Level 1: binding at a predicted promoter (3):
mmu-mir-101c, mmu-mir-3473e, mmu-mir-9-2

Level 2: binding at a promoter supported by high-throughput data (1):
mmu-mir-664
